positive regulation of lipid transport
Macaca mulatta, Gene Ontology annotations

Any process that activates or increases the frequency, rate or extent of the directed movement of lipids into, out of or within a cell, or between cells, by means of some agent such as a transporter or pore.

Identifier: GO:0032370
Synonyms: up regulation of lipid transport; up-regulation of lipid transport; upregulation of lipid transport
Parent terms: is a regulation of lipid transport; is a positive regulation of transport; is a positive regulation of lipid localization
Regulates: positively regulates lipid transport
Child terms with annotated genes: positive regulation of sterol transport (29); positive regulation of intracellular lipid transport (4); positive regulation of acylglycerol transport (3); positive regulation of lipid transport across blood-brain barrier (1); positive regulation of fatty acid transport (7); positive regulation of steroid hormone secretion (6); positive regulation of phospholipid transport (11)
Aspect: biological process
Evidence codes: IEA electronic annotation

Genes annotated directly (1):
- PLA2G7 (phospholipase A2 group VII): involved in, IEA

Further genes annotated to more specific terms (51):
- ABCG4 (ATP binding cassette subfamily G member 4)
- GALR1 (galanin receptor 1)
- ABCA8 (ATP binding cassette subfamily A member 8)
- FABP3 (fatty acid binding protein 3)
- EEPD1 (endonuclease/exonuclease/phosphatase family domain containing 1)
- ABCG1 (ATP binding cassette subfamily G member 1)
- PRELID1 (PRELI domain containing 1)
- GPS2 (G protein pathway suppressor 2)
- NR1H3 (nuclear receptor subfamily 1 group H member 3)
- APOE (apolipoprotein E)
- PON1 (paraoxonase 1)
- FASLG (Fas ligand)
- PITPNM2 (phosphatidylinositol transfer protein membrane associated 2)
- ABCA3 (ATP binding cassette subfamily A member 3)
- ZDHHC8 (zinc finger DHHC-type palmitoyltransferase 8)
- ABCA5 (ATP binding cassette subfamily A member 5)
- TREM2 (triggering receptor expressed on myeloid cells 2)
- SIRT1 (sirtuin 1)
- LIPG (lipase G, endothelial type)
- TNFRSF11A (TNF receptor superfamily member 11a)
- CDC50A (cell division cycle 50 P4-ATPase accessory subunit A)
- LOC699486 (liver carboxylesterase 1)
- ADIPOQ (adiponectin, C1Q and collagen domain containing)
- LDLRAP1 (low density lipoprotein receptor adaptor protein 1)
- ABCA1 (ATP binding cassette subfamily A member 1)
- ABCA13 (ATP binding cassette subfamily A member 13)
- PLA2R1 (phospholipase A2 receptor 1)
- ABCA12 (ATP binding cassette subfamily A member 12)
- NR1H2 (nuclear receptor subfamily 1 group H member 2)
- C1QTNF1 (C1q and TNF related 1)
- APOA1 (apolipoprotein A1)
- CETP (cholesteryl ester transfer protein)
- SCP2 (sterol carrier protein 2)
- CYP19A1 (cytochrome P450 family 19 subfamily A member 1)
- AVPR1B (arginine vasopressin receptor 1B)
- SPP1 (secreted phosphoprotein 1)
- ABCB4 (ATP binding cassette subfamily B member 4)
- TNFSF11 (TNF superfamily member 11)
- DENND5B (DENN domain containing 5B)
- PLTP (phospholipid transfer protein)
- TRIAP1 (TP53 regulated inhibitor of apoptosis 1)
- CRH (corticotropin releasing hormone)
- MPO (myeloperoxidase)
- LPCAT3 (lysophosphatidylcholine acyltransferase 3)
- PTCH1 (patched 1)
- ACSL5 (acyl-CoA synthetase long chain family member 5)
- LOC717517 (group 10 secretory phospholipase A2)
- NKX3-1 (NK3 homeobox 1)
- ANXA2 (annexin A2)
- LPL (lipoprotein lipase)
- ATP8A2 (ATPase phospholipid transporting 8A2)
